Organism: Homo sapiens
Source: singleCellBase
Tissue: Colon

Markers, PMID 31730855 (5):
- AQP8 (aquaporin 8)
- ASCL2 (achaete-scute family bHLH transcription factor 2)
- FABP1 (fatty acid binding protein 1)
- LGR5 (leucine rich repeat containing G protein-coupled receptor 5)
- SMOC2 (SPARC related modular calcium binding 2)

Markers, PMID 31730855 (5):
- AQP8 (aquaporin 8)
- ASCL2 (achaete-scute family bHLH transcription factor 2)
- FABP1 (fatty acid binding protein 1)
- LGR5 (leucine rich repeat containing G protein-coupled receptor 5)
- SMOC2 (SPARC related modular calcium binding 2)

Markers, PMID 30827679 (1):
LGR5

Markers, PMID 32656539 (1):
LGR5

Cell type: Stem cells, Colon
Subtypes: Colonic stem cells
Papers: Mucosal Profiling of Pediatric-Onset Colitis and IBD Reveals Common Pathogenics and Therapeutic Pathways | Lineage Tracing in Humans Enabled by Mitochondrial Mutations and Single-Cell Genomics | L1CAM defines the regenerative origin of metastasis-initiating cells in colorectal cancer
